# pyruvate carboxylase deficiency disease

Organism: Danio rerio
Source: Alliance of Genome Resources disease annotations
Evidence codes: IEA electronic annotation

A carbohydrate metabolic disorder that is characterized by deficiency of pyruvate carboxylase causing decreased utilization of carbohydrates and toxic accumulation of lactic acid, possibly has symptom periodic lactate elevations, gastrointestinal upset, neonatal onset of metabolic acidosis, failure to thrive, developmental delay, seizures, death, and has material basis in autosomal recessive inheritance of mutation in the PC gene, which encodes pyruvate carboxylase, a critical protein in the citric acid cycle and in gluconeogenesis.

Associated genes (2):
- pcxa (pyruvate carboxylase a): implicated via orthology, IEA based on PC (Hsa)
- pcxb (pyruvate carboxylase b): implicated via orthology, IEA based on PC (Hsa)

Identifier: DOID:3651
Synonyms: ataxia with lactic acidosis 2; ataxia with lactic acidosis II; deficiency of pyruvic carboxylase; PC deficiency; PC-RELATED CONDITION; pyruvate carboxylase deficiency
Parent terms: is a carbohydrate metabolic disorder; is a mitochondrial metabolism disease; is a Pyruvate Metabolism, Inborn Errors; is a Metabolic Brain Diseases, Inborn
